# neuronal cell line

Organism: Homo sapiens
Source: Harmonizome dataset TISSUES Text-mining Tissue Protein Expression Evidence Scores
Set type: tissue
Association: protein-tissue associations from automated text-mining of biomedical literature
Measurement: association by text-mining

Genes (394):
GPR162, GAP43, GNRH1, NGF, PRNP, NDUFB11, CASP3, NRGN, GEMIN4, MARCKS, CALM3, CALM2, CALM1, DDX20, SNX14, CREB1, HOGA1, BASP1, H2BC11, PPP4R2, BDNF, AKT1, SLC7A11, NPS, SCN2A,
POU4F1, NEFM, POMC, GPR173, MEF2D, UBQLN2, AGRP, APP, HTT, ENO2, MAP2, MC4R, ZC3H14, WDR11, RIT2, AIFM1, GRAMD4, NT5C1A, SYN1, ESR1, AFF4, PPM1H, REST, C4B, GDNF,
IGFBP4, GEMIN7, EGR1, NEFH, CNTF, PSEN1, BACE1, KCNJ11, SYP, GEMIN5, NGB, TH, CSNK2A1, PCDHA10, FOS, TAC1, HLA-A, HTR3A, NPY, AGPAT4, RBM3, SCRG1, MECP2, FGF2, CHAC1,
MAPT, RORB, GEMIN6, APOE, POU4F2, SOD2, ACHE, SIN3B, C9orf72, CHAT, APBB1, HDAC2, JMY, NIPSNAP1, BAX, NTS, JUN, CALCA, ARL15, MIR4315-1, MIR4315-2, CRH, IGKV1-17, KNG1, SOCS3,
CYP27B1, RXFP3, ARRB1, ICAM5, APH1A, PSME2, BAIAP2, ADCY2, SLC18A3, STIP1, ARHGEF28, CCT7, MAPK8, SLC2A4RG, HPCA, GFAP, SYNGAP1, ADAM19, THOP1, SELENOW, NGFR, CALR, HAX1, SYT5, SMN2,
CAV1, ATG14, CSNK2A2, ATCAY, NMB, PACS1, FKBP5, DDX17, NR3C1, RAB7A, BCL2, MC3R, CISD1, TRIB3, PRKAA2, SUPT5H, LMO4, RHOT1, NRP1, CAMK2G, ZDHHC17, CDC42, MAP2K4, BEND5, SPTAN1,
POU3F2, ATF4, GAD2, EEA1, HLA-DRB4, PAWR, RBFOX3, CDK5, IGF1, ESR2, SMARCD3, RHOB, GCFC2, ITM2B, STRAP, KIAA0319, BCHE, PSMB9, WIPI1, TACR1, NCSTN, PARP1, GRK3, GTF2IRD1, INS,
NRTN, CAT, PPP2R2B, SNRPN, RNF11, MAPK8IP1, CH25H, RPAP3, PRICKLE1, LEP, CRHR1, TYRL, PSENEN, TAT, CXCR4, BCL2L1, LUZP6, CUX1, ZBTB14, RGS14, FYN, CACNA1A, ZMPSTE24, CASP9, ARHGEF2,
RAPGEF2, GLB1, NR4A2, KIF5C, PIP4K2A, DARS2, PLEKHN1, PRKAA1, NDN, KLF7, LDLR, INSL5, GAL, NTRK1, EIF4A2, FBXO7, MAPK3, GALC, OTX2, VAPA, ANXA5, ANP32A, NSMF, PBX3, NCAM1,
LPAR4, HSPA1L, SELENOH, FGF1, FDFT1, SST, PPIF, NEU1, GSTT2, NLK, PRIMA1, MAP2K7, HSPA4, RREB1, GSTT2B, JAK2, DDX6, IAPP, RND2, TRAPPC9, TRPC5, RANBP3, SRC, NXF1, ZNF804A,
GNRH2, SON, GJB2, CHRNA7, PAM, MAST4, IMMT, TENM1, SMARCE1, CKB, GUCY2C, AVP, NPR1, MYO10, GHRL, ATOX1, CORT, NES, NLGN2, PRND, GHSR, SERPINA4, AHNAK, SLC7A6, PBX1,
DFFA, GPR68, DARS1, LHX8, DYRK1B, ALB, PLK3, PCP2, GABRB3, MRAP, NTF3, RNASEH2A, TRPC7, HFE, ACVR1C, TNFRSF14, PRDX6, MTNR1A, TLE4, CNR1, ANGPTL4, DRD4, PLA2G1B, MAOB, MARCKSL1,
TICAM2, RCHY1, SCAP, TRPV6, YWHAH, LAMA4, PTH, LRRK2, ERF, ADRB1, RLN3, QPCT, CACNA1H, TST, NPAS2, BIK, TPH1, TRPA1, ADRB2, PCSK2, TP53INP1, INSL3, PPP3CC, ADRA2A, NPTXR,
POU2F1, SLC18A2, BNIP3, CPE, MAP2K1, TRPV1, EPHX2, CNOT2, STAT5B, TIMELESS, ATIC, MBP, CYBA, ABCC8, NOTCH1, SLC6A4, RAMP1, ANXA1, DDIT3, CHRNA4, MARS1, SMPD2, ARHGEF12, MAP4, CRY1,
CALCRL, RPH3A, NME1-NME2, DPYSL3, CLOCK, RALA, PYGB, PYGL, PYGM, AR, CHIA, GC, HMMR, NR5A1, NME2, CHMP2A, PGRMC1, HLA-DRB1, SEMA3A, CYS1, PRLR, PPIG, TNFRSF21, DBT, HLA-E,
CCKAR, CSN1S1, PER1, KCNMA1, DPYSL2, CCKBR, MON1A, MTOR, NPPB, TMTC1, UCP2, PER2, VDR, PTPN22, NKX2-1, RAB3D, TP53, PTPA, GCK
